Organism: Homo sapiens
Source: Enrichr library Rare Diseases AutoRIF Gene Lists
Set type: genes associated with a disease
Resource: https://amp.pharm.mssm.edu/geneshot/

Genes (169):
WNT1, ZNF133, NOG, DDR1, CD46, GLI3, EDN1, CD36, CYP7A1, MAF, ABR, PRKAG2, CDA, DCAF7, TNF, NOTCH4, GREM2, CTSZ, IGF1, CD4, NEUROG3, CIC, HEY1, PGD, HNF1B,
ACE, HDAC4, PTCH1, SREBF2, ADA, JAG2, CST3, ZNF132, BAAT, TWIST1, CRP, PLCB4, VWF, HAND1, MSC, ITCH, AFP, NKX2-5, ARC, ABCG1, SLC5A1, KMT2D, SOX10, GPT, SHH,
TGFBR2, APBA1, RFNG, EGF, POLE, MAL, POGLUT1, ZBTB35, TBX1, CLDN1, SIX2, IL10, PTH, CAD, LGR5, NOTCH2, FOXA2, MTHFR, NOS2, ABCB4, BACE1, BMP2, NOTCH3, ZNF143, TG,
MYO5B, PKD2, CHGB, HGF, ERCC4, VIP, DLL4, CASP8, KRT7, PSEN2, HES1, SCARB1, LFNG, SMAD5, SOX2, CITED2, HAND2, RELA, ZFPM2, LDLR, LCAT, MUC1, PTER, HEY2, JAG1,
C4B, ADAM17, IHH, PLCB1, APP, ABO, MME, ACR, HLA-A, COIL, ALB, CFTR, MYH6, STS, ABCC2, CPM, CDKN1A, RBPJ, SMAD1, PKHD1, PTPN11, MARCO, BAX, SCD, NEUROG1,
MYCN, ABCA1, CD34, PSEN1, NOTCH1, EPHX1, VPS33B, THBS2, APOE, TFR2, ATP7B, DLL3, SERPINA1, ATP8B1, TJP2, PAX1, ZNF148, CHD7, GAL, ATM, IDS, NUCLEOLIN, ELN, POFUT1, ONECUT1,
SOX9, LOX, MKI67, REN, LPA, PAX3, GAN, HP, CETP, MFNG, UGT1A1, HMGCR, AKR1C2, ICAM1, INS, IGF2, ABCB11, CAST, MESP2

Gene set: Alagille syndrome
